Organism: Drosophila melanogaster
Source: Alliance of Genome Resources disease annotations
Evidence codes: IEA electronic annotation

Associated genes (1):
- babo (baboon): implicated via orthology, IEA based on TGFBR1 (Hsa)

Disease: Ferguson-Smith tumor
Identifier: DOID:5585
Synonyms: epithelioma, self-healing squamous, 1; ESS1; familial keratoacanthoma; Ferguson-Smith type epithelioma; MSSE; multiple self-healing epithelioma of Ferguson-Smith
Parent terms: is a keratoacanthoma
